negative regulation of the force of heart contraction
Canis lupus familiaris, Gene Ontology annotations

Any process that decreases the force of heart muscle contraction.

Identifier: GO:0098736
Parent terms: is a regulation of the force of heart contraction
Aspect: biological process
Evidence codes: IEA electronic annotation

Genes annotated directly (1):
- ATP2B4 (ATPase plasma membrane Ca2+ transporting 4): involved in, IEA
